# positive regulation of cellular protein metabolic process

Organism: Mus musculus
Source: miEAA, miRPathDB GO Biological process mature

microRNAs (4):
mmu-miR-1948-3p, mmu-miR-1960, mmu-miR-2861, mmu-miR-654-5p
